# notochord morphogenesis

Organism: Xenopus laevis
Source: Gene Ontology annotations
Aspect: biological process
Evidence codes: IMP mutant phenotype

The process in which the anatomical structures of the notochord are generated and organized. The notochord is a mesoderm-derived structure located ventral of the developing nerve cord. In vertebrates, the notochord serves as a core around which other mesodermal cells form the vertebrae. In the most primitive chordates, which lack vertebrae, the notochord persists as a substitute for a vertebral column.

Genes annotated directly (1):
- otx2.S (orthodenticle homeobox 2 S homeolog): acts upstream of or within, IMP PMID:16169711

Further genes annotated to more specific terms (3):
- not.S (notochord homeobox S homeolog)
- not.L (notochord homeobox L homeolog)
- qki.S (QKI, KH domain containing, RNA binding S homeolog)

Identifier: GO:0048570
Parent terms: is a embryonic organ morphogenesis; part of notochord development
Child terms with annotated genes: notochord formation (3)
